# rno05020 Prion diseases

Organism: Rattus norvegicus
Source: miEAA, miRWalk Pathways mature

microRNAs (4):
- rno-miR-290
- rno-miR-124-3p
- rno-miR-1-3p
- rno-miR-34a-5p
